Organism: Homo sapiens
Source: Enrichr library Rare Diseases AutoRIF Gene Lists
Set type: genes associated with a disease
Resource: https://amp.pharm.mssm.edu/geneshot/

Genes (98):
- AASS (aminoadipate-semialdehyde synthase)
- ACE (angiotensin I converting enzyme)
- AFP (alpha fetoprotein)
- AGA (aspartylglucosaminidase)
- ALPP (alkaline phosphatase, placental)
- ANG (angiogenin)
- ASAH1 (N-acylsphingosine amidohydrolase 1)
- ATM (ATM serine/threonine kinase)
- BAK1 (BCL2 antagonist/killer 1)
- BAX (BCL2 associated X, apoptosis regulator)
- BCR (BCR activator of RhoGEF and GTPase)
- BRAF (B-Raf proto-oncogene, serine/threonine kinase)
- BRCA2 (BRCA2 DNA repair associated)
- BRD4 (bromodomain containing 4)
- CCNA2 (cyclin A2)
- CD274 (CD274 molecule)
- CD34 (CD34 molecule)
- CD4 (CD4 molecule)
- CDCA7L (cell division cycle associated 7 like)
- CDX2 (caudal type homeobox 2)
- CEACAM5 (CEA cell adhesion molecule 5)
- CEL (carboxyl ester lipase)
- CXCL12 (C-X-C motif chemokine ligand 12)
- CXCR4 (C-X-C motif chemokine receptor 4)
- DDX4 (DEAD-box helicase 4)
- EFS (embryonal Fyn-associated substrate)
- EGF (epidermal growth factor)
- EPO (erythropoietin)
- F9 (coagulation factor IX)
- FER (FER tyrosine kinase)
- FES (FES proto-oncogene, tyrosine kinase)
- G6PD (glucose-6-phosphate dehydrogenase)
- GAN (gigaxonin)
- GATA4 (GATA binding protein 4)
- GEM (GTP binding protein overexpressed in skeletal muscle)
- GFAP (glial fibrillary acidic protein)
- GGCT (gamma-glutamylcyclotransferase)
- GLA (galactosidase alpha)
- GPC3 (glypican 3)
- GPI (glucose-6-phosphate isomerase)
- HDC (histidine decarboxylase)
- HIVEP3 (HIVEP zinc finger 3)
- IGF2 (insulin like growth factor 2)
- INA (internexin neuronal intermediate filament protein alpha)
- KIN (Kin17 DNA and RNA binding protein)
- KIT (KIT proto-oncogene, receptor tyrosine kinase)
- KITLG (KIT ligand)
- LPL (lipoprotein lipase)
- MAL (mal, T cell differentiation protein (MAL blood group))
- MARCO (macrophage receptor with collagenous structure)
- MDM2 (MDM2 proto-oncogene)
- MOK (MOK protein kinase)
- MSN (moesin)
- MTOR (mechanistic target of rapamycin kinase)
- MYC (MYC proto-oncogene, bHLH transcription factor)
- NANOG (Nanog homeobox)
- NF1 (neurofibromin 1)
- NODAL (nodal growth differentiation factor)
- NOTO (notochord homeobox)
- NPC2 (NPC intracellular cholesterol transporter 2)
- OAT (ornithine aminotransferase)
- OSCAR (osteoclast associated Ig-like receptor)
- PAX8 (paired box 8)
- PCNA (proliferating cell nuclear antigen)
- PDC (phosducin)
- PDCD1 (programmed cell death 1)
- PDF (peptide deformylase, mitochondrial)
- PDPN (podoplanin)
- PGC (progastricsin)
- PGD (phosphogluconate dehydrogenase)
- PLCB3 (phospholipase C beta 3)
- POU5F1 (POU class 5 homeobox 1)
- PRDM14 (PR/SET domain 14)
- PTEN (phosphatase and tensin homolog)
- PTER (phosphotriesterase related)
- PTS (6-pyruvoyltetrahydropterin synthase)
- RAG2 (recombination activating 2)
- REN (renin)
- RUNDC3A (RUN domain containing 3A)
- SALL4 (spalt like transcription factor 4)
- SNRPF (small nuclear ribonucleoprotein polypeptide F)
- SNRPN (small nuclear ribonucleoprotein polypeptide N)
- SOX17 (SRY-box transcription factor 17)
- SOX2 (SRY-box transcription factor 2)
- SP1 (Sp1 transcription factor)
- SRI (sorcin)
- SYCP3 (synaptonemal complex protein 3)
- TCF3 (transcription factor 3)
- TF (transferrin)
- TFAP2A (transcription factor AP-2 alpha)
- TFAP2C (transcription factor AP-2 gamma)
- TP53 (tumor protein p53)
- TRA2A (transformer 2 alpha homolog)
- TUBGCP3 (tubulin gamma complex component 3)
- UCHL1 (ubiquitin C-terminal hydrolase L1)
- VIM (vimentin)
- VIP (vasoactive intestinal peptide)
- ZBTB16 (zinc finger and BTB domain containing 16)

Set: Extragonadal germ cell tumor
